microRNA set: Cspg4
Species: Mus musculus
Database: miEAA, miRTarBase mature

microRNAs (5):
- mmu-miR-3475-3p
- mmu-miR-129-5p
- mmu-miR-5133
- mmu-miR-760-3p
- mmu-miR-5114
